GO term: regulation of dendrite development
Species: Xenopus tropicalis
Database: Gene Ontology annotations
Description: Any process that modulates the frequency, rate or extent of dendrite development.
Identifier: GO:0050773
Parent terms: is a regulation of neuron projection development; is a regulation of developmental process
Regulates: regulates dendrite development
Child terms with annotated genes: regulation of dendrite morphogenesis (10); positive regulation of dendrite development (1); negative regulation of dendrite development (1)
Aspect: biological process
Evidence codes: IBA biological aspect of ancestor

Genes annotated directly (1):
- sez6 (seizure related 6 homolog): involved in, IBA

Further genes annotated to more specific terms (12):
dbnl, LOC101734770, efhc2, nedd4l, kctd12, ss18l1, lzts1, pacsin1, hecw1, kndc1, dbn1, bcl11a
